# resistance to chemicals: increased (nikkomycin)

Organism: Saccharomyces cerevisiae S288C
Source: Saccharomyces Genome Database phenotype annotations

Genes whose perturbation gives this phenotype (1):
- PTR3 (Ptr3p): null, classical genetics PMID:9701822

Parent terms: is a resistance to chemicals: increased
